Gene set: X-linked Charcot-Marie-Tooth disease type 6 ORPHA:352675
Species: Homo sapiens
Database: Enrichr library Orphanet Augmented 2021
Set type: genes associated with a disease
Resource: http://www.orphadata.org/

Genes (101):
MGAT4A STK17B GPR18 ZBTB14 CD226 OXNAD1 MTM1 PYHIN1 KIF2A DENND1C HELB ARRB2 CEACAM21 FGD3 SNX10 CXCR4 BIN2 MAP3K1 ANKRD44 PIP4K2A ZNF267 OTULINL GCA EAF2 RNF125
MCUB SEMA4D TRGV3 RASGRP1 STK4 RSBN1 GPR171 ARHGAP30 TPK1 SMCHD1 RMC1 RAB37 LY9 PIAS1 DCK ZNF394 OSTF1 ZNF586 ARHGAP15 ZNF101 CRLF3 PIM2 PROK2 RHOH MPZL3
SELL SCLT1 CYRIB KCNA3 EPB41 GNA13 PTPN6 IPCEF1 DOCK8 ARHGAP45 UBXN2B GCH1 PIK3R5 CXorf65 FBXO33 RESF1 GPR174 MCM9 STK26 CD48 RAB8A NPAT ZNF107 SIDT1 SORL1
LCP1 GMCL1 TRAF3IP3 P2RY10 HERC5 RNF138 PDK3 MOB1A DCP2 PARP8 ICAM3 UIMC1 SLAMF6 AGTPBP1 LINS1 CXorf38 ZNF200 SLA2 LCK RASSF5 TAGAP SIT1 GDAP2 C16orf54 RPS6KA1
CDC42SE2
